Organism: Rattus norvegicus
Source: Rat Genome Database disease ontology annotations
Evidence codes: ISO sequence orthology

Genes annotated directly (2):
- Polr1a (RNA polymerase I subunit A): ISO from ClinVar PMID:25741868
- Kif1a (kinesin family member 1A): ISO from OMIM; ISO from ClinVar PMID:16199547

Disease: NESCAV syndrome
An autosomal dominant intellectual developmental disorder that has material basis in an autosomal dominant mutation of the KIF1A gene on chromosome 2q37.3.
Identifier: DOID:0070039
Synonyms: autosomal dominant intellectual disability 9; autosomal dominant mental retardation 9; autosomal dominant non-syndromic intellectual disability 9; MRD9; NESCAVS; neurodegeneration and spasticity with or without cerebellar atrophy or cortical visual impairment
Parent terms: is a autosomal dominant intellectual developmental disorder
